Gene set: 15077194-table1
Species: Homo sapiens
Database: Harmonizome dataset GeneSigDB Published Gene Signatures
Study: PMID:15077194
Link: http://genesigdb.org/genesigdb/signaturedetail.jsp?signatureId=15077194-table1
Set type: PubMedID
Association: gene-PubMedID associations by PubMedID of publication reporting gene signature
Measurement: association by data aggregation

Genes (21):
- ASNS (asparagine synthetase (glutamine-hydrolyzing))
- ATG4B (autophagy related 4B cysteine peptidase)
- CEBPB (CCAAT enhancer binding protein beta)
- CTIF (cap binding complex dependent translation initiation factor)
- DGCR6 (DiGeorge syndrome critical region gene 6)
- E2F5 (E2F transcription factor 5)
- ERBB2 (erb-b2 receptor tyrosine kinase 2)
- ERCC1 (ERCC excision repair 1, endonuclease non-catalytic subunit)
- IGF2 (insulin like growth factor 2)
- JUNB (JunB proto-oncogene, AP-1 transcription factor subunit)
- MTMR11 (myotubularin related protein 11)
- NPHP4 (nephrocystin 4)
- NR2C1 (nuclear receptor subfamily 2 group C member 1)
- PCCA (propionyl-CoA carboxylase subunit alpha)
- PLAUR (plasminogen activator, urokinase receptor)
- PTGER1 (prostaglandin E receptor 1)
- RASSF2 (Ras association domain family member 2)
- SEPTIN10 (septin 10)
- TERT (telomerase reverse transcriptase)
- TFDP1 (transcription factor Dp-1)
- TGFA (transforming growth factor alpha)
